Organism: Mus musculus
Source: miEAA, NPInter mature

microRNAs (16):
- mmu-miR-692
- mmu-miR-873a-5p
- mmu-miR-24-1-5p
- mmu-miR-126a-5p
- mmu-miR-1897-3p
- mmu-miR-666-3p
- mmu-miR-20b-3p
- mmu-miR-484
- mmu-miR-7670-3p
- mmu-miR-17-3p
- mmu-miR-6240
- mmu-miR-211-5p
- mmu-miR-378a-3p
- mmu-miR-670-3p
- mmu-miR-130b-3p
- mmu-miR-204-5p

microRNA set: Preb
